GO term: microfibril
Species: Xenopus laevis
Database: Gene Ontology annotations
Description: Extracellular matrix components occurring independently or along with elastin. Thought to have force-bearing functions in tendon. In addition to fibrillins, microfibrils may contain microfibrillar-Associated Proteins (MFAPs): MFAP1, MFAP2 (also known as MAGP-1), MFAP3, MFAP4, and MFAP5 (also known as MAGP-2).
Identifier: GO:0001527
Synonyms: extended fibrils
Parent terms: is a supramolecular fiber; part of elastic fiber
Aspect: cellular component
Evidence codes: IEA electronic annotation

Genes annotated directly: located in, IEA (6):
fbn1.S, mfap2.S, fbn1.L, fbn3.L, fbn2.L, mfap2.L
